Organism: Homo sapiens
Source: Human Phenotype Ontology gene annotations

Genes with this phenotype in their diseases (22):
- ADAR (adenosine deaminase RNA specific): Aicardi-Goutières syndrome (ORPHA:51, frequent)
- ANKRD55 (ankyrin repeat domain 55): Oligoarticular juvenile idiopathic arthritis (ORPHA:85410, frequent)
- CD247 (CD247 molecule): Oligoarticular juvenile idiopathic arthritis (ORPHA:85410, frequent)
- IFIH1 (interferon induced with helicase C domain 1): Aicardi-Goutières syndrome (ORPHA:51, frequent)
- IL2RA (interleukin 2 receptor subunit alpha): Oligoarticular juvenile idiopathic arthritis (ORPHA:85410, frequent)
- IL2RB (interleukin 2 receptor subunit beta): Oligoarticular juvenile idiopathic arthritis (ORPHA:85410, frequent)
- LSM11 (LSM11, U7 small nuclear RNA associated): Aicardi-Goutières syndrome (ORPHA:51, frequent)
- PRF1 (perforin 1): Familial hemophagocytic lymphohistiocytosis (ORPHA:540, very frequent)
- PSMB8 (proteasome 20S subunit beta 8): proteasome-associated autoinflammatory syndrome 1 (OMIM:256040, 2/2)
- PSMB9 (proteasome 20S subunit beta 9): proteasome-associated autoinflammatory syndrome 6 (OMIM:620796, 3/3)
- PTPN2 (protein tyrosine phosphatase non-receptor type 2): Oligoarticular juvenile idiopathic arthritis (ORPHA:85410, frequent)
- PTPN22 (protein tyrosine phosphatase non-receptor type 22): Oligoarticular juvenile idiopathic arthritis (ORPHA:85410, frequent)
- RNASEH2A (ribonuclease H2 subunit A): Aicardi-Goutières syndrome (ORPHA:51, frequent)
- RNASEH2B (ribonuclease H2 subunit B): Aicardi-Goutières syndrome (ORPHA:51, frequent)
- RNASEH2C (ribonuclease H2 subunit C): Aicardi-Goutières syndrome (ORPHA:51, frequent)
- RNU7-1 (RNA, U7 small nuclear 1): Aicardi-Goutières syndrome (ORPHA:51, frequent)
- SAMHD1 (SAM and HD domain containing deoxynucleoside triphosphate triphosphohydrolase 1): Aicardi-Goutieres syndrome 5 (OMIM:612952, 8/8); Aicardi-Goutières syndrome (ORPHA:51, frequent)
- STAT4 (signal transducer and activator of transcription 4): Oligoarticular juvenile idiopathic arthritis (ORPHA:85410, frequent)
- STX11 (syntaxin 11): Familial hemophagocytic lymphohistiocytosis (ORPHA:540, very frequent)
- STXBP2 (syntaxin binding protein 2): Familial hemophagocytic lymphohistiocytosis (ORPHA:540, very frequent)
- TREX1 (three prime repair exonuclease 1): Aicardi-Goutières syndrome (ORPHA:51, frequent)
- UNC13D (unc-13 homolog D): Familial hemophagocytic lymphohistiocytosis (ORPHA:540, very frequent)

Phenotype: Increased circulating interferon-gamma concentration
An elevation in the concentration of interferon gamma measured in the blood circulation.
Identifier: HP:0030356
Synonyms: Increased serum interferon-gamma level
Parent terms: is a Abnormal circulating interferon-gamma concentration
